Organism: Homo sapiens
Source: Orphanet rare diseases and associated genes

Associated genes (6):
- ARHGAP31 (Rho GTPase activating protein 31): disease-causing germline mutation(s) (gain of function), PMID:21565291
- DLL4 (delta like canonical Notch ligand 4): disease-causing germline mutation(s) (loss of function), PMID:26299364
- DOCK6 (dedicator of cytokinesis 6): disease-causing germline mutation(s) (loss of function), PMID:21820096
- EOGT (EGF domain specific O-linked N-acetylglucosamine transferase): disease-causing germline mutation(s), PMID:23522784
- NOTCH1 (notch receptor 1): disease-causing germline mutation(s), PMID:25132448
- RBPJ (recombination signal binding protein for immunoglobulin kappa J region): disease-causing germline mutation(s), PMID:22883147

Disease: Adams-Oliver syndrome
A rare multiple congenital anomalies/dysmorphic syndrome characterized by the combination of congenital distal limb reduction and scalp defects, often accompanied by skull ossification defects.
Identifier: ORPHA:974
Parent terms: is a Cranial malformation; is a Dysostosis with brachydactyly with extraskeletal manifestations; is a Syndrome with limb reduction defects; is a Multiple congenital anomalies/dysmorphic syndrome-intellectual disability; is a Genetic mixed dermis disorder; is a Genetic multiple congenital anomalies/dysmorphic syndrome-intellectual disability; is a Syndromic genetic cataract; is a Genetic syndrome with limb reduction defects; is a Genetic cranial malformation; is a Mixed dermis disorder; is a Syndromic cataract
